Nitrogen metabolism
Homo sapiens, miEAA, miRPathDB KEGG mature

microRNAs (6):
hsa-miR-4790-3p, hsa-miR-653-5p, hsa-miR-6864-5p, hsa-miR-7151-5p, hsa-miR-7154-5p, hsa-miR-885-5p
